Organism: Homo sapiens
Source: ChEA3, ENCODE ChIP-seq library
Content: genes bound by the factor in one ENCODE ChIP-seq experiment

Putative targets (888):
ABCA17P ABCA3 ABCB10 ABCB8 ABT1 ACAP3 ACHE ACOX3 ACP5 ACRBP ACTB ACTR3C ADARB1 ADIPOR1 ADNP ADPGK ADSS2 AGBL5 AGPS AHI1 AHI1-DT AKAP17A AKR1E2 AKR7A2 ALG5
ALOX12 ALOXE3 AMD1 AMN1 AMZ2P1 ANG ANKRD13D ANKRD30BL ANKRD45 ANLN ANO8 ANPEP ANTKMT APAF1 API5 ARF4 ARFGEF1 ARHGDIA ARID1A ARL15 ARL6IP1 ARPC4 ARPC4-TTLL3 ARRDC2 ASH1L
ASIC4 ATAD2B ATF7IP2 ATG4D ATP2C1 ATP5F1E ATP6V1F AURKAIP1 B3GNT2 BAG2 BBIP1 BCAT1 BCL6 BCR BHLHE40 BLOC1S4 BLVRB BRIX1 BRWD1 BRWD1-AS2 BTG2 CA1 CA8 CALM2 CANX
CAPRIN2 CARD6 CARHSP1 CASS4 CBFA2T3 CBX3 CCDC77 CCDC78 CCDC85B CCNA2 CCNL1 CD2AP CD33 CD46 CDC45 CDH19 CDK2AP2 CDK5RAP1 CEBPE CENPH CENPP CENPS CENPS-CORT CEP350 CEP85L
CEP95 CFAP97 CHCHD2 CHCHD3 CHIC2 CHRAC1 CIAO1 CIAPIN1 CILK1 CKLF CKLF-CMTM1 CLCN6 CLEC3B CLK3 CMAS CMKLR1 CNOT10 CNOT6L COA5 COG2 COMMD2 COMTD1 COQ4 COQ9 COX5A
COX7A2L CPQ CR1L CRB1 CRBN CRCP CRKL CUL1 CYB561D1 CYTH1 DAP DCAKD DDX1 DDX27 DDX5 DDX54 DEFB133 DENR DFFA DGAT2 DHX9 DIAPH1 DIMT1 DIP2A DLGAP1-AS1
DMTF1 DMXL1 DNAAF5 DNAJB12 DNAJB2 DNAJB4 DNAJC9 DNLZ DNMT1 DPP9 DTWD2 DUSP1 DYNC2I1 E2F3 E4F1 EEF1A1 EEF1D EEF2 EEF2K EGR1 EHBP1L1 EIF1 EIF2B4 EIF2D EIF3A
EIF4A2 EIF4ENIF1 EIF4G2 ELL ELOF1 ELP2 EMC1 EMC3 EMD EME2 ENAH ENOPH1 EPB41 EPB42 EPC2 ESPL1 ESYT2 EXO1 EXOC4 EXOSC8 F2RL3 FAABTP FABP5P3 FADD FAM133B
FAM167B FAM3C FANCL FBXO24 FBXO4 FCHO2 FGF7 FH FIP1L1 FKBP8 FKBPL FLVCR1 FLVCR1-DT FNDC3A FOSL1 FRG1 FRG1BP FSCN1 FTH1 FURIN FUS GADD45A GADD45GIP1 GALNTL5 GAPVD1
GAS5 GCN1 GFI1B GHITM GIN1 GLB1 GLUL GNB1L GOLGA1 GORASP2 GP1BB GPN3 GRK4 GSE1 GSS GTPBP2 GTPBP3 GYPB H1-2 H1-4 H2AC11 H2AC12 H2AC17 H2AC20 H2AC21
H2AC25 H2AC6 H2AC7 H2AC8 H2AX H2AZ1 H2BC11 H2BC12 H2BC17 H2BC21 H2BC26 H2BC4 H2BC5 H2BC7 H2BC8 H3-3A H3-3B H3C4 H3P6 H4C12 H4C2 H4C5 H4C9 HAGHL HAUS8
HBG1 HBP1 HBQ1 HCG11 HDAC1 HDAC2 HDAC6 HECTD3 HEMGN HERC1 HES4 HEXIM1 HIPK3 HIRA HLTF HM13 HMBOX1 HMBS HMGA1 HMGCS1 HMGN2 HMGN4 HMGXB3 HMX3 HNRNPA2B1
HNRNPAB HNRNPDL HNRNPH1 HNRNPH3 HNRNPR HSP90AA6P HSP90AB1 HSPA6 HSPA8 HSPA9 HTR4 IBA57 ID1 IDI1 IER3 IER5 IER5L IFT22 IKBIP ILF2 ING3 INSIG1 INTS9 IPO13 IQGAP2
JUN KCNJ1 KCNQ1OT1 KDM5A KIF9-AS1 KISS1R KLF6 KLHDC10 KLHDC8B KLHL22 KMT2B KMT2C KMT2E KMT2E-AS1 KNL1 LAMC3 LBR LIM2 LIN9 LINC-PINT LINC00273 LINC00324 LMBR1 LRCH4 LRP6
LRRC61 LSM3 LSR LTA4H LUC7L LUC7L2 LYL1 LYZL6 LZTR1 LZTS2 MAD2L1BP MAGI3 MALAT1 MAN1A1 MAN2A2 MAP1LC3B2 MAP3K1 MAPK1 MAPKAP1 MARCHF8 MARCKSL1 MARF1 MAT2A MATCAP2 MBTPS1
MCM4 MDH2 MED15 MFAP1 MFSD2B MICU2 MIR101-2 MIR1205 MIR1248 MIR130B MIR142 MIR17 MIR17HG MIR18A MIR19A MIR19B1 MIR20A MIR21 MIR301B MIR3143 MIR3175 MIR3189 MIR3190 MIR3191 MIR3193
MIR3648-1 MIR3912 MIR3918 MIR4273 MIR4289 MIR4441 MIR4521 MIR4651 MIR4729 MIR4750 MIR4766 MIR4799 MIR484 MIR570 MIR648 MIR663A MIR663B MIR760 MIR92A1 MKLN1 MKRN2 MLLT10P1 MLST8 MOB1B MOSPD3
MRFAP1L1 MRGPRE MRPL12 MRPL20 MRPL36 MRPL40 MRPS24 MRPS34 MRTO4 MSH4 MSL2 MST1 MST1P2 MTERF3 MTFR2 MTHFD2 MTHFR MTIF2 MTR MYH7B MYL12A MYL12B MYLK4 MYNN MYO1C
MYO9B NAE1 NALF1 NAPEPLD NBN NBPF1 NCOA4 NCOA7 NDC1 NDE1 NDFIP1 NDUFAB1 NDUFS6 NDUFS7 NEAT1 NEK9 NELFA NFE2L2 NFYB NIPA2 NIPBL NME3 NMT1 NOB1 NOL7
NOL8 NOL9 NOM1 NONO NOP14 NOS3 NPHP1 NPL NPM1 NPPA-AS1 NR4A2 NT5M NUCB2 NUCKS1 NUDCD3 NUDT3 NUP214 NXF1 OAT ODC1 OR2A14 OR4D10 OR51B5 OR51T1 OR52A1
OR52A5 OTUD7B PARK7 PAXBP1 PBLD PCBP1 PCBP1-AS1 PCNT PDE4A PDIA4 PDRG1 PEX14 PGLS PHF19 PHIP PHOSPHO2 PHTF1 PI4K2B PI4KA PKM PLXDC1 PNRC2 POFUT4 POLDIP3 POLG
POLM POLR2A POLR3E POR PPBPP2 PPCDC PPIA PPIL1 PPOX PPP1R15A PPP1R37 PPP6R1 PPP6R3 PRDX1 PRDX5 PRKAA1 PRKAB1 PRKAR1B PRKDC PRMT5 PRPSAP1 PRRC2C PSMD5 PSMG1 PTDSS1
PTMA PTPN2 PTPN4 PTPN6 PUM1 PURG PUSL1 QSOX1 RAB11A RAB11FIP1 RAB21 RAB32 RAB36 RABEP2 RAD1 RAD23A RANBP1 RANBP9 RBM15 RBM33 RBM6 RCC1 RCSD1 RFX1 RHBDD1
RHEB RHOBTB3 RHOF RHOT1 RMND5B RNASE4 RNF123 RNF149 RNF151 RNF19A RNF217 RNF32 RNU11 RNU12 RNU4ATAC RNU6ATAC RO60 ROCK1P1 RPL10A RPL13 RPL36 RPL4 RPL41 RPLP0 RPLP1
RPN2 RPP25 RPS14 RPS15 RPS15A RPS15AP10 RPS2 RPS20 RPS27 RPS6KB2 RPS8 RSL24D1 RTP3 S100Z SACK1A SACM1L SARAF SCAMP1 SCAND1 SCARNA2 SCGB1C1 SCYL1 SDF2L1 SEC13 SEC22B
SEM1 SEPHS2 SERPINB6 SETD2 SF1 SFPQ SHOC2 SLC25A1 SLC25A13 SLC25A37 SLC29A2 SLC30A1 SLC33A2 SLC35D4 SLC39A6 SLC3A2 SLC40A1 SLC45A3 SLC4A1 SLC66A1 SLC9A1 SMG5 SNAI3 SNAP29 SNHG1
SNHG12 SNHG15 SNHG3 SNHG5 SNHG7 SNHG9 SNORA10 SNORA14B SNORA16A SNORA17A SNORA17B SNORA44 SNORA50C SNORA6 SNORA61 SNORA62 SNORA64 SNORA78 SNORA80B SNORA81 SNORA9 SNORD104 SNORD116-10 SNORD116-11 SNORD116-2
SNORD116-3 SNORD116-5 SNORD116-6 SNORD116-7 SNORD116-8 SNORD116-9 SNORD12 SNORD12B SNORD12C SNORD15B SNORD16 SNORD18A SNORD18B SNORD18C SNORD2 SNORD22 SNORD25 SNORD26 SNORD27 SNORD28 SNORD29 SNORD30 SNORD31 SNORD33 SNORD34
SNORD35A SNORD38A SNORD42A SNORD44 SNORD46 SNORD47 SNORD49A SNORD49B SNORD4A SNORD4B SNORD50A SNORD50B SNORD54 SNORD55 SNORD60 SNORD65 SNORD68 SNORD72 SNORD74 SNORD75 SNORD76 SNORD77 SNORD78 SNORD79 SNORD80
SNORD81 SNRNP70 SNX16 SNX17 SOCS2 SOX30 SP3 SPAG4 SPECC1 SPRR2A SPTBN4 SREBF1 SRSF10 SRSF3 SRSF7 SRSF8 SSH1 SSR4P1 STAM2 STAMBP STAT1 STK11 STK26 STOM STRADA
STT3B STYXL1 SUV39H1 SYNRG SYPL1 TACO1 TADA3 TARDBP TAS1R1 TBC1D14 TBL3 TBX6 TCP11L2 TENT5C TFAP2B TFRC THAP7 THAP7-AS1 THG1L TIGD5 TIGD6 TIMM10 TK2 TLCD1 TLCD4-RWDD3
TM7SF3 TM9SF1 TMEM127 TMEM14B TMEM179B TMEM183A TMEM183BP TMEM64 TMEM79 TMEM87B TMPPE TOB2 TOMM20 TOMM5 TOMM6 TOP3B TP73 TPI1 TPTEP1 TRAF7 TRIM6 TRIM6-TRIM34 TRMT11 TRMT112 TRMT2A
TRMT44 TRPC4AP TRUB2 TSG101 TSPAN17 TSPAN32 TSPOAP1 TTI2 TUBB1 UBALD1 UBASH3A UBE2F UBE2F-SCLY UBE2L3 UBR4 UCHL5 UCKL1 UFD1 UHMK1 UNC50 UROD USP16 USP6NL USP9X VRK2
VTRNA1-1 VTRNA1-2 VTRNA1-3 WARS1 WASF2 WDR1 WDR18 WDR25 WDR74 WRAP73 WRN WTAP WWOX XPC XRCC2 YDJC YES1 YIF1B YPEL1 YPEL4 ZBED4 ZBTB37 ZBTB4 ZC2HC1C ZC3H10
ZC3H6 ZC3HAV1 ZFAS1 ZNF107 ZNF137P ZNF143 ZNF180 ZNF274 ZNF276 ZNF280A ZNF280B ZNF317 ZNF335 ZNF398 ZNF425 ZNF439 ZNF451 ZNF487 ZNF501 ZNF555 ZNF572 ZNF582 ZNF583 ZNF593 ZNF595
ZNF663P ZNF696 ZNF718 ZNF74 ZNF786 ZNF79 ZNF83 ZNF847P ZNFX1 ZP3 ZSCAN31 ZWILCH ZYG11A

Experiment (factor, cell type, genome): ZNF274 K562 HG19
